Organism: Rattus norvegicus
Source: Rat Genome Database disease ontology annotations
Evidence codes: ISO sequence orthology

Genes annotated directly (26):
- Acsf3 (acyl-CoA synthetase family member 3): ISO from ClinVar PMID:25741868
- Arid1b (AT-rich interaction domain 1B): ISO from ClinVar PMID:25741868
- Arx (aristaless related homeobox): ISO from ClinVar PMID:12874405
- Atp8a2 (ATPase phospholipid transporting 8A2): ISO from ClinVar PMID:25741868
- Bckdk (branched chain ketoacid dehydrogenase kinase): ISO from ClinVar PMID:25741868
- Chd7 (chromodomain helicase DNA binding protein 7): ISO from ClinVar PMID:25741868
- Coasy (Coenzyme A synthase): ISO from ClinVar PMID:25741868
- Col4a1 (collagen type IV alpha 1 chain): ISO from ClinVar PMID:25741868
- Ddx3x (DEAD-box helicase 3, X-linked): ISO from ClinVar PMID:25741868
- Donson (DNA replication fork stabilization factor DONSON): ISO from ClinVar PMID:25741868
- Fgfr2 (fibroblast growth factor receptor 2): ISO from ClinVar PMID:10067911
- Hdac8 (histone deacetylase 8): ISO from ClinVar PMID:20301283
- Kif7 (kinesin family member 7): ISO from ClinVar PMID:19666503
- Lrp5 (LDL receptor related protein 5): ISO from ClinVar PMID:25741868
- Mrps34 (mitochondrial ribosomal protein S34): ISO from ClinVar PMID:25741868
- Myo7a (myosin VIIA): ISO from ClinVar PMID:15121790
- Nhs (NHS actin remodeling regulator): ISO from ClinVar PMID:14564667
- Pign (phosphatidylinositol glycan anchor biosynthesis, class N): ISO from ClinVar PMID:28492532
- Pura (purine rich element binding protein A): ISO from ClinVar PMID:25741868
- Sacs (sacsin molecular chaperone): ISO from ClinVar PMID:25741868
- Sall1 (spalt-like transcription factor 1): ISO from ClinVar PMID:28492532
- Scn2a (sodium voltage-gated channel alpha subunit 2): ISO from ClinVar PMID:25741868
- Slc2a10 (solute carrier family 2 member 10): ISO from ClinVar PMID:16550171
- Trappc11 (trafficking protein particle complex subunit 11): ISO from ClinVar PMID:25741868
- Trappc9 (trafficking protein particle complex subunit 9): ISO from ClinVar PMID:25741868
- Tsc2 (TSC complex subunit 2): ISO from ClinVar PMID:10205261

Genes annotated directly: ISO from ClinVar (10):
- Dnmt3a (DNA methyltransferase 3 alpha)
- Bod1 (biorientation of chromosomes in cell division 1)
- Rac1 (Rac family small GTPase 1)
- Atp1a3 (ATPase Na+/K+ transporting subunit alpha 3)
- Eftud2 (elongation factor Tu GTP binding domain containing 2)
- Kcnt2 (potassium sodium-activated channel subfamily T member 2)
- Bdp1 (BDP1 general transcription factor IIIB subunit)
- Il1rapl1 (interleukin 1 receptor accessory protein-like 1)
- Smarcc2 (SWI/SNF related BAF chromatin remodeling complex subunit C2)
- Afg2a (AAA ATPase AFG2A)

Further genes annotated to more specific terms (2):
Gpsm2, Sptb

Disease: Arachnoid Cysts
Intracranial or spinal cavities containing a cerebrospinal-like fluid, the wall of which is composed of arachnoidal cells. They are most often developmental or related to trauma. Intracranial arachnoid cysts usually occur adjacent to arachnoidal cistern and may present with HYDROCEPHALUS; HEADACHE; SEIZURES; and focal neurologic signs. (From Joynt, Clinical Neurology, 1994, Ch44, pp105-115)
Identifier: DOID:9007612
Synonyms: Arachnoid Cyst; Arachnoid Diverticula; Arachnoid Diverticulas; Intracranial Arachnoid Cyst; Intracranial Arachnoid Cysts; Leptomeningeal Cyst
Parent terms: is a Central Nervous System Cysts
Child terms with annotated genes: Chudley-Mccullough syndrome (2)
